Hematopoietic cell kinase (HCK)
Therapeutic Target Database, patented-recorded target

Gene: HCK
Synonyms: p61Hck; p59Hck; p59-HCK/p60-HCK; Tyrosine-protein kinase HCK; Hemopoietic cell kinase
Class: Kinase
EC number: EC 2.7.10.2
Function: Acts downstream of receptors that bind the Fc region of immunoglobulins, such as FCGR1A and FCGR2A, but also CSF3R, PLAUR, the receptors for IFNG, IL2, IL6 and IL8, and integrins, such as ITGB1 and ITGB2. During the phagocytic process, mediates mobilization of secretory lysosomes, degranulation, and activation of NADPH oxidase to bring about the respiratory burst. Plays a role in the release of inflammatory molecules. Promotes reorganization of the actin cytoskeleton and actin polymerization, formation of podosomes and cell protrusions. Inhibits TP73-mediated transcription activation and TP73-mediated apoptosis. Phosphorylates CBL in response to activation of immunoglobulin gamma Fc region receptors. Phosphorylates ADAM15, BCR, ELMO1, FCGR2A, GAB1, GAB2, RAPGEF1, STAT5B, TP73, VAV1 and WAS. Non-receptor tyrosine-protein kinase found in hematopoietic cells that transmits signals from cell surface receptors and plays an important role in the regulation of innate immune responses, including neutrophil, monocyte, macrophage and mast cell functions, phagocytosis, cell survival and proliferation, cell adhesion and migration.

Drugs by highest clinical status
Patented: BK3 (inhibitor); Doramapimod (inhibitor); 3-(6-allyloxy-2-naphthyl)-1-(4-piperidylmethyl)pyrazolo[3,4-d]pyrimidin-4-amine (inhibitor); Unii-I92MU0V408 (inhibitor); US8933228, 3 (inhibitor); SB19065 (inhibitor); US9108950, 1 (inhibitor); US8933228, Ref 2 (inhibitor); BK7 (inhibitor)
Investigative: PMID15546730C2 (inhibitor); PP121 (inhibitor)
